Cellular roles of Anthrax toxin Homo sapiens bb877621-6190-11e5-8ac5-06603eb7f303
Homo sapiens, Enrichr library NCI-Nature 2016

Set type: genes taking part in a curated pathway
Resource: https://www.ndexbio.org/index.html#/networkset/7bc65b82-2a2f-11ed-ac45-0ac135e8bacf

Genes (19):
ANTXR1, ANTXR2, CALM1, CASP1, DEFA1, IL18, IL1B, MAP2K1, MAP2K2, MAP2K3, MAP2K4, MAP2K6, MAP2K7, MAPK1, MAPK3, NLRP1, PGR, TNF, VCAM1
